BLOOD CELL TRAITS (MULTIVARIATE ANALYSIS)
Homo sapiens, Enrichr library GWAS Catalog 2025

Set type: genes mapped to variants associated with a trait
Resource: https://www.ebi.ac.uk/gwas

Genes (9):
HLA-C, ANKRD26, TTLL11, PDZRN4, ATF3, OTOR, FAM234A, COL1A1, HBB
